Organism: Candida albicans SC5314
Source: Gene Ontology annotations
Aspect: biological process
Evidence codes: IBA biological aspect of ancestor

Genes annotated directly (1):
- NAG1 (Nag1p): involved in, IBA

GO term: N-acetylneuraminate catabolic process
The chemical reactions and pathways resulting in the breakdown of N-acetylneuraminate, the anion of 5-(acetylamino)-3,5-dideoxy-D-glycero-D-galacto-non-3-ulosonic acid.
Identifier: GO:0019262
Synonyms: N-acetylneuraminate breakdown; N-acetylneuraminate catabolism; N-acetylneuraminate degradation
Parent terms: is a N-acetylneuraminate metabolic process; is a amino sugar catabolic process; is a carboxylic acid catabolic process
